Gene set: PMC8247375-jcav12p4971.nxml--Down-regulate RNA Binding Protein
Species: Homo sapiens
Database: Enrichr library Rummagene signatures
Study: PMC8247375
Set type: gene sets mined from supplementary tables of open-access papers
Resource: https://rummagene.com/

Labelled down (29):
- AGO2 (argonaute RISC catalytic component 2)
- APOBEC3B (apolipoprotein B mRNA editing enzyme catalytic subunit 3B)
- APOBEC3D (apolipoprotein B mRNA editing enzyme catalytic subunit 3D)
- APOBEC3F (apolipoprotein B mRNA editing enzyme catalytic subunit 3F)
- APOBEC3G (apolipoprotein B mRNA editing enzyme catalytic subunit 3G)
- APOBEC3H (apolipoprotein B mRNA editing enzyme catalytic subunit 3H)
- BYSL (bystin like)
- CD55 (CD55 molecule (Cromer blood group))
- CDC20 (cell division cycle 20)
- COL5A2 (collagen type V alpha 2 chain)
- EXO1 (exonuclease 1)
- EZH2 (enhancer of zeste 2 polycomb repressive complex 2 subunit)
- GTPBP4 (GTP binding protein 4)
- HENMT1 (HEN methyltransferase 1)
- IGF2BP3 (insulin like growth factor 2 mRNA binding protein 3)
- KIF11 (kinesin family member 11)
- KIF18A (kinesin family member 18A)
- KIF2C (kinesin family member 2C)
- KPNA2 (karyopherin subunit alpha 2)
- NOLC1 (nucleolar and coiled-body phosphoprotein 1)
- PCLAF (PCNA clamp associated factor)
- PTBP3 (polypyrimidine tract binding protein 3)
- PUS7 (pseudouridine synthase 7)
- RNASEH2A (ribonuclease H2 subunit A)
- RUVBL1 (RuvB like AAA ATPase 1)
- SNRPB (small nuclear ribonucleoprotein polypeptides B and B1)
- TOP2A (DNA topoisomerase II alpha)
- TTK (TTK protein kinase)
- UBE2T (ubiquitin conjugating enzyme E2 T)
